Organism: Danio rerio
Source: Gene Ontology annotations
Aspect: molecular function
Evidence codes: IEA electronic annotation

Genes annotated directly (1):
- papss2b (3'-phosphoadenosine 5'-phosphosulfate synthase 2b): enables, IEA

GO term: sulfate adenylyltransferase (ATP) activity
Catalysis of the reaction: sulfate + ATP + H+ = adenosine 5'-phosphosulfate + diphosphate.
Identifier: GO:0004781
Synonyms: ATP:sulfate adenylyltransferase activity; sulphate adenylyltransferase (ATP) activity
Parent terms: is a sulfate adenylyltransferase activity
